Organism: Mus musculus
Source: Gene Ontology annotations
Aspect: molecular function
Evidence codes: IBA biological aspect of ancestor; IDA direct assay; IEA electronic annotation; IPI physical interaction; ISO sequence orthology; ISS sequence or structural similarity

Genes annotated directly (15):
- Cbl (Cbl proto-oncogene): enables, ISO; IEA
- Cd2ap (CD2-associated protein): enables, IDA PMID:27076424
- Dab2ip (disabled 2 interacting protein): enables, ISS; IEA; ISO
- Dnm2 (dynamin 2): enables, ISO
- Esr1 (estrogen receptor 1 (alpha)): enables, ISO
- Fbxl2 (F-box and leucine-rich repeat protein 2): enables, IEA; ISO
- Foxm1 (forkhead box M1): enables, ISO
- Nlrc3 (NLR family, CARD domain containing 3): enables, IDA PMID:27951586
- Pik3ap1 (phosphoinositide-3-kinase adaptor protein 1): enables, IDA PMID:20728433; IDA PMID:22187458; IBA
- Pik3r1: enables, IPI with Pik3r2 PMID:20348926; IEA
- Pik3r2: enables, IPI with Pik3r1 PMID:20348926; IEA
- Ptpn13 (protein tyrosine phosphatase, non-receptor type 13): enables, IBA; ISO
- Sack1a (scaffolding CK1 anchoring protein A): enables, IEA; ISO
- Sack1b (scaffolding CK1 anchoring protein B): enables, IEA; ISO
- Xbp1 (X-box binding protein 1): enables, IPI with Pik3r2 PMID:20348926; IPI with Pik3r1 PMID:20348926

GO term: phosphatidylinositol 3-kinase regulatory subunit binding
Binding to a regulatory subunit of phosphatidylinositol 3-kinase. The regulatory subunit associates with the catalytic subunit to regulate both its activity and subcellular location.
Identifier: GO:0036312
Synonyms: PI3K regulatory subunit binding
Parent terms: is a phosphatidylinositol 3-kinase binding
